CLIC family (CLIC)
Homo sapiens, HGNC gene groups

Identifier: HGNC group 307

Members (6):
CLIC1, CLIC2, CLIC3, CLIC4, CLIC5, CLIC6
